Gene set: hlai
Species: Homo sapiens
Database: Harmonizome dataset GeneRIF Biological Term Annotations
Set type: biological term
Association: gene-biological term associations from literature-supported statements describing functions of genes
Measurement: association by literature curation

Genes (15):
- HLA-G (major histocompatibility complex, class I, G)
- ERAP1 (endoplasmic reticulum aminopeptidase 1)
- PDIA3 (protein disulfide isomerase family A member 3)
- IFNG (interferon gamma)
- TAPBPL (TAP binding protein like)
- BIRC5 (baculoviral IAP repeat containing 5)
- STAT1 (signal transducer and activator of transcription 1)
- KIR3DL1 (killer cell immunoglobulin like receptor, three Ig domains and long cytoplasmic tail 1)
- CANX (calnexin)
- PSMB8 (proteasome 20S subunit beta 8)
- HLA-A (major histocompatibility complex, class I, A)
- ITGB4 (integrin subunit beta 4)
- TAP1 (transporter 1, ATP binding cassette subfamily B member)
- KIR2DL1 (killer cell immunoglobulin like receptor, two Ig domains and long cytoplasmic tail 1)
- HLA-B (major histocompatibility complex, class I, B)
